Organism: Homo sapiens
Source: Harmonizome dataset GeneSigDB Published Gene Signatures
Set type: PubMedID
Association: gene-PubMedID associations by PubMedID of publication reporting gene signature
Measurement: association by data aggregation

Genes (14):
BTG3 CYB5A DDX24 ELP3 FOLR1 FTCD GAPDH GDF15 HOXA4 NPC2 OR11A1 PEX6 PLA2G1B ZNF80

Set: 18930562-table2
Study: PMID:18930562
Link: http://genesigdb.org/genesigdb/signaturedetail.jsp?signatureId=18930562-table2
